# Leber hereditary optic neuropathy and dystonia

Organism: Mus musculus
Source: Alliance of Genome Resources disease annotations
Evidence codes: IEA electronic annotation

A Leber plus disease characterized by Leber hereditary optic neuropathy and dystonia that has material basis in mutation in the mitochondrial genes MTND6, MTND4, MTND1 or MTND3 that make up the mitochondrial complex I.

Associated genes (1):
- mt-Atp6 (ATP synthase 6, mitochondrial): implicated via orthology, IEA based on ATP6 (Sce)

Identifier: DOID:0111755
Synonyms: familial dystonia with visual failure and striatal lucencies; LDYT; Leber Hereditary Optic Neuropathy With Dystonia; Leber optic atrophy with dystonia; Marsden Syndrome
Parent terms: is a Leber plus disease; is a dystonia
